Cell type: Immune cells, Eye
Species: Homo sapiens
Database: ScType database
Tissue: Eye

Expressed markers (13):
- C1QA (complement C1q A chain)
- CD19 (CD19 molecule)
- CD25
- CD3
- CD4 (CD4 molecule)
- CD52 (CD52 molecule)
- CD69 (CD69 molecule)
- FCER1G (Fc epsilon receptor Ig)
- ITGAM (integrin subunit alpha M)
- LTB (lymphotoxin beta)
- MS4A1 (membrane spanning 4-domains A1)
- TRAC (T cell receptor alpha constant)
- TRBC2 (T cell receptor beta constant 2)
